Organism: Danio rerio
Source: FishEnrichr library Phenotype GeneRIF Predicted zscore
Set type: genes predicted for the term from their co-expression with genes already linked to it

Genes (99):
- ackr3b (atypical chemokine receptor 3b)
- acvrl1 (activin A receptor like type 1)
- adgra2 (adhesion G protein-coupled receptor A2)
- amotl2a (angiomotin like 2a)
- angptl2b (angiopoietin like 2b)
- aqp1a.1 (aquaporin 1 (Colton blood group) a, tandem duplicate 1)
- boc (BOC cell adhesion associated, oncogene regulated)
- cav1 (caveolin 1)
- ccn2a (cellular communication network factor 2a)
- cd2ap (CD2 associated protein)
- cdh2 (cadherin 2, type 1, N-cadherin (neuronal))
- cdh5 (cadherin 5)
- cdon (cell adhesion associated, oncogene regulated)
- cemip2 (cell migration inducing hyaluronidase 2)
- cnn2 (calponin 2)
- col18a1a (collagen type XVIII alpha 1 chain a)
- col1a1b (collagen, type I, alpha 1b)
- creb3l2 (cAMP responsive element binding protein 3 like 2)
- cxcl12a (C-X-C motif chemokine ligand 12a)
- cxcl12b (C-X-C motif chemokine ligand 12b)
- cyp1c1 (cytochrome P450, family 1, subfamily C, polypeptide 1)
- cyp26b1 (cytochrome P450 family 26 subfamily B member 1)
- dlc (deltaC)
- dusp6 (dual specificity phosphatase 6)
- dysf (dysferlin, limb girdle muscular dystrophy 2B (autosomal recessive))
- ednraa (endothelin receptor type Aa)
- egfl7 (EGF like domain multiple 7)
- egr1 (early growth response 1)
- ehd1b (EH domain containing 1b)
- ephb4b (eph receptor B4b)
- etsrp (ETS1-related protein)
- fbn3 (fibrillin 3)
- fgfr2 (fibroblast growth factor receptor 2)
- fli1 (Fli-1 proto-oncogene, ETS transcription factor)
- flt4 (fms related receptor tyrosine kinase 4)
- fn1a (fibronectin 1a)
- fn1b (fibronectin 1b)
- foxc1a (forkhead box C1a)
- foxc1b (forkhead box C1b)
- frem1b (Fras1 related extracellular matrix 1b)
- fzd2 (frizzled class receptor 2)
- gas6 (growth arrest specific 6)
- gfi1b (growth factor independent 1B transcriptional repressor)
- gna12a (G protein subunit alpha 12a)
- gpc4 (glypican 4)
- hmox1a (heme oxygenase 1a)
- igf2b (insulin like growth factor 2b)
- il6st (interleukin 6 cytokine family signal transduce)
- itga2b (integrin subunit alpha 2b)
- itgav (integrin subunit alpha V)
- itgb1a (integrin subunit beta 1a)
- jam3b (junctional adhesion molecule 3b)
- jdp2b (Jun dimerization protein 2b)
- kdr (kinase insert domain receptor (a type III receptor tyrosine kinase))
- kdrl (kinase insert domain receptor like)
- klf6a (KLF transcription factor 6a)
- krt8 (keratin 8)
- lama5 (laminin subunit alpha 5)
- lamb1a (laminin subunit beta 1a)
- loxl3b (lysyl oxidase like 3b)
- lrp5 (low density lipoprotein receptor-related protein 5)
- ltbp3 (latent transforming growth factor beta binding protein 3)
- macf1a (microtubule actin crosslinking factor 1a)
- mdka (midkine a)
- meis1b (Meis homeobox 1 b)
- mmp14a (matrix metallopeptidase 14a (membrane-inserted))
- mmp14b (matrix metallopeptidase 14b (membrane-inserted))
- mmp2 (matrix metallopeptidase 2)
- msna (moesin a)
- myh11a (myosin, heavy chain 11a, smooth muscle)
- myo1cb (myosin Ic, paralog b)
- net1 (neuroepithelial cell transforming 1)
- notch3 (notch receptor 3)
- nrarpa (NOTCH regulated ankyrin repeat protein a)
- pdgfrb (platelet-derived growth factor receptor, beta polypeptide)
- plod1a (procollagen-lysine, 2-oxoglutarate 5-dioxygenase 1a)
- prkar1aa (protein kinase, cAMP-dependent, regulatory, type I, alpha (tissue specific extinguisher 1) a)
- rab11a (RAB11a, member RAS oncogene family)
- rap1b (RAP1B, member of RAS oncogene family)
- rock2a (rho-associated, coiled-coil containing protein kinase 2a)
- s1pr1 (sphingosine-1-phosphate receptor 1)
- sdc2 (syndecan 2)
- sele (selectin E)
- slc4a2a (solute carrier family 4 member 2a)
- smad1 (SMAD family member 1)
- sox18 (SRY-box transcription factor 18)
- spns2 (SPNS lysolipid transporter 2, sphingosine-1-phosphate)
- stab2 (stabilin 2)
- svep1 (sushi, von Willebrand factor type A, EGF and pentraxin domain containing 1)
- tgfb1b (transforming growth factor, beta 1b)
- tie1 (tyrosine kinase with immunoglobulin-like and EGF-like domains 1)
- timp2a (TIMP metallopeptidase inhibitor 2a)
- tmem88a (transmembrane protein 88 a)
- tspan36 (tetraspanin 36)
- vclb (vinculin b)
- vegfc (vascular endothelial growth factor c)
- wls (Wnt ligand secretion mediator)
- yap1 (Yes1 associated transcriptional regulator)
- zeb2a (zinc finger E-box binding homeobox 2a)

Gene set: lymph vessel endothelium
